Organism: Xenopus tropicalis
Source: Gene Ontology annotations
Aspect: cellular component
Evidence codes: IBA biological aspect of ancestor

Genes annotated directly (2):
- ccna1: part of, IBA
- ccna2: part of, IBA

GO term: cyclin A2-CDK2 complex
A protein complex consisting of cyclin A2 and cyclin-dependent kinase 2 (CDK2). Cyclins are characterized by periodicity in protein abundance throughout the cell cycle. Cyclin-dependent kinases represent a family of serine/threonine protein kinases that become active upon binding to a cyclin regulatory partner.
Identifier: GO:0097124
Parent terms: is a cyclin-dependent protein kinase holoenzyme complex
